# ZIC2 (Zic family zinc finger 2)

Organism: Homo sapiens
Source: ChEA3, GTEx co-expression library
Content: the 300 genes whose expression follows the factor's most closely across GTEx samples

Co-expressed genes (300):
EN2, ZIC5, ZIC3, UNCX, BARHL2, CNPY1, ZIC4, NEUROD1, KCNK9, PAX6, ALS2, CACNA1A, TIAM1, CRTAM, ZIC1, PPFIA4, TMEM145, SLC35F4, BARHL1, TMEM178A, CBLN1, GABRA6, TLX3, PRR35, CHN2,
SRRM3, MTCL1, TMEM266, SRRM4, CCDC175, KCNC1, AKAIN1, GRM4, MYT1, ZBTB18, GABRD, TRIM67, VSX1, XKR7, STRC, SHF, MMP24, CBLN3, LINC02054, CAMKK2, MIR124-1HG, TFAP2E, ETV1, MTCL2, RBFOX3,
FSTL5, ZFYVE28, CKMT1B, GRM1, SLC8A2, PKD1, ADAM22, GRIN2C, FGF17, SHISA8, NEUROD2, NRXN2, TMC2, MICAL2, GRIK2, LINC00304, CAMK4, CA10, SCN2A, NPTX1, TRIM3, SLC6A7, KCTD2, GACAT2, ENO2,
MEGF11, TMEM132E, PLK5, GPR137C, KCND2, DAB2IP, OTX2, ZNF521, ADAM11, CCNP, SYT2, STXBP5L, PRRT2, BRICD5, NREP, MAB21L1, MCF2L, WSCD2, CLVS2, DIRAS2, MDGA1, UBAP1L, NRXN3, CDH22, PCDHGC4,
VAX2, RNF112, GALNT9, IGLON5, RGS11, KCNAB3, FGF3, PKIB, DISP2, CARMIL3, TLE2, TUBB4A, ZP2, PCDHA8, FAM131C, CHD7, RIT2, FAT2, C20orf204, SKOR1, GLCE, SYT4, LINC02010, ZNF702P, SPTBN4,
RELN, ACAP3, CALN1, ELAVL3, TRIM9, AMER3, TNFRSF25, PPIP5K1, ZNF382, PHEX-AS1, KLHL3, SH3GL2, PRKCZ-AS1, CACNG2, LCN8, ABCG4, PCLO, PAK5, RAB37, CERS5, TMEM151B, ZNF30, PAXIP1, STXBP1, ANK3,
KCNA1, GRIA4, OR1F1, LINC01772, SRGAP3, RASGEF1C, OIP5-AS1, VWC2, CLK4, POLB, MADD, MAPK8IP3, ABLIM1, CDH18, HPCAL1, ADAM20P1, PISD, CCDC177, MORN1, HECTD4, SLC22A31, RAB26, IGSF21, KIAA0087, KIAA0513,
MAST1, PTPRR, SCRT2, RIMS1, VPS53, YPEL4, SYNGR1, DGCR5, NPFFR1, GPR83, PTH2, CADPS2, RHBDL1, KCNJ3, CROCCP3, ATP6V1G2, SLC12A5, CELSR3, UNC80, POLR3F, RPAP2, TRIM11, LZTS3, FGF9, PCDHA5,
PLEKHD1, KCNK1, TRPM3, PSD3, CDH15, STARD4-AS1, COL13A1, TRIM46, ANKS6, CADM3, IQSEC3, PVALEF, TRMT9B, CNTN6, RTN4R, STX1B, L1CAM, ARVCF, SNAP25, PPM1H, NHLH2, KRTAP5-AS1, ARHGEF33, LRRC74BNL, PURG,
HTR5A, SAMD14, GPR158, LINC02552, KCNT1, KLC2, ADAMTS18, STRCP1, EPB41, MAP3K12, IGDCC3, RASGRF1, GRID2, TENM1, SBK1, LUC7L3, CRTC1, PCBP4, TDRKH-AS1, SPHKAP, LINC02110, GALNT13, SFI1, ATP2B2, LINC02693,
SSPOP, GRAMD1B, KCTD8, GRIPAP1, GOLGA7B, SS18L1, GNG13, C2CD5, FBXO44, NMNAT2, PRCD, UBASH3B, CDR2L, CXXC5, SPTAN1, SPOCK2, OPCML, TMEM120B, PCDHA11, CDH10, SNORD3G, CPLX4, GPR162, RUNX1T1, SYNE1,
SLC1A6, KCTD6, CACNB4, RUFY2, SKI, PCBP3, TSPAN9, PDZD7, NDUFA6-DT, PPP2R5B, ADD2, CPNE9, GABRB2, FAM131B, NDRG3, RAB3IP, ZNF549, ASIC3, FAM241B, SPOCK1, AJM1, CLSTN3, CNKSR2, CPLX2, KDM4C
